Organism: Homo sapiens
Source: miEAA, GO Annotations indirect mature

microRNAs (53):
- hsa-miR-302f
- hsa-miR-1827
- hsa-miR-1293
- hsa-miR-548ah-5p
- hsa-miR-4432
- hsa-miR-6873-3p
- hsa-miR-451b
- hsa-miR-6856-3p
- hsa-miR-942-5p
- hsa-miR-132-3p
- hsa-miR-6878-3p
- hsa-miR-129-2-3p
- hsa-miR-421
- hsa-miR-7-5p
- hsa-miR-6840-3p
- hsa-miR-4722-5p
- hsa-miR-4768-5p
- hsa-miR-4696
- hsa-miR-6756-5p
- hsa-miR-139-3p
- hsa-miR-6504-3p
- hsa-miR-6808-5p
- hsa-miR-6832-3p
- hsa-miR-6849-3p
- hsa-miR-129-1-3p
- hsa-miR-203a-3p
- hsa-miR-548m
- hsa-miR-6766-5p
- hsa-miR-4712-3p
- hsa-miR-1260b
- hsa-miR-940
- hsa-miR-6512-3p
- hsa-miR-6742-3p
- hsa-miR-6870-3p
- hsa-miR-6776-5p
- hsa-miR-665
- hsa-miR-6720-5p
- hsa-miR-493-3p
- hsa-miR-6501-3p
- hsa-miR-6893-5p
- hsa-miR-6833-3p
- hsa-miR-4666a-5p
- hsa-miR-27a-3p
- hsa-miR-124-3p
- hsa-miR-586
- hsa-miR-363-5p
- hsa-miR-6745
- hsa-miR-4483
- hsa-miR-6735-3p
- hsa-miR-219b-3p
- hsa-miR-1229-3p
- hsa-miR-3609
- hsa-miR-4768-3p

microRNA set: negative regulation of adaptive immune response (GO:0002820)
